8305C
Homo sapiens, Enrichr library DepMap WG CRISPR Screens Broad CellLines 2019

Set type: genes whose CRISPR knockout reduces the fitness of a cancer cell line
Resource: https://depmap.org/

Genes (292):
ARMC6, SMARCC1, DNMT1, SLMAP, GIGYF1, SPDYE1, CNEP1R1, BRD2, FSAF1, RIC8A, ARHGAP11A, C19orf38, LIN54, OR1E2, FOXL2, TRNP1, CDCA3, FEM1A, PFAS, DOCK7, MOK, RAB10, UTP6, MAP2K2, TAF1A,
GATAD2A, TMEM167A, ACTR3, GPR61, MEN1, JUN, HS6ST1, ZNF69, NSMCE4A, ELP4, MED23, UCHL5, TSSK6, INTS12, CPAP, TUBB4A, NPIPA5, SRSF4, CCDC6, CENPL, KCNK4, SUDS3, DAZAP1, KRTAP15-1, TMCO4,
MBNL1, ISYNA1, SLC35E2A, SMARCA4, RANBP3, PRAMEF17, ANKRD11, E2F1, DROSHA, WDR83OS, WHAMM, TRIT1, NUPR2, SLC4A5, BET1, CLDN7, BORCS8, MGAT1, OR4D9, YJEFN3, UPK3BL1, HAPLN4, KHSRP, OR7G2, CDH5,
DFFB, FBXO42, CEP97, TNRC6B, USP6, CST6, HNRNPCL1, MAFF, KCNA10, PNRC2, MYCBP, SUCO, MBD3L2, SPDYE2, KXD1, GABPB1, LYSMD1, RHEB, FBXW11, OR7G3, ADAT3, RNASEH2A, MRPL51, SGPP1, PGPEP1,
RANBP1, MZT2A, BTF3, TMED10, PIK3CD, ZNF627, VPS72, BRAF, CEP152, TRIM46, KLF7, RBM12, LRRC10B, CPAMD8, RELA, WASHC2C, MTMR3, CERS4, RHOA, KIF18B, IMPDH1, SCYL1, OR7G1, DNAJB1, RBM15,
PKN2, LIMS1, TRNAU1AP, NBPF15, FLI1, ICMT, VPS54, MAPK1, AMY2A, EMC2, SREK1, ILK, MINDY2, NDUFA5, FLII, RAD1, SLC71A1, ELOF1, NSUN4, SMIM7, SCGB1D1, WWTR1, GTF3C3, SNRPB2, NACC1,
GPHRA, HES7, HAPLN2, IL1R1, YPEL1, RPP25L, RASA4, VPS45, SSB, NRBF2, SPTSSA, PTMA, RBM33, STT3B, EIF4EBP1, SNX32, SLC3A2, FDX1, ZFP36L1, PEF1, PTPN1, BRAT1, ARPC2, LSM10, SERF2,
FIS1, KCND3, ASF1B, ARHGAP11B, ALG8, ASPM, ELMO2, S100A11, EGLN1, FZR1, ABCB10, CCP110, CAND1, CHLSN, OST4, LTBP3, CHTOP, DPH5, SLC39A10, TRAF6, PRAMEF5, TBL1XR1, ELAVL1, DCPS, FGFR1OP2,
LRRC8E, MYD88, INO80B, MYB, OXSM, FCGR1BP, SYT15, OVGP1, LMNB1, ZBTB7A, OR4N2, LYPLA2, GLRX3, IRS2, DPF2, H2BC18, TWF1, HNRNPA1, OVCA2, PI4KB, NUFIP1, ZNF469, PRODH, DPPA5, NFATC2IP,
ARID1A, EPC2, MAP2K1, ABT1, SAP130, STK11, OSBP, TVP23C, RNF181, FOSL1, PARN, VCPIP1, SLC25A1, GTF2F1, USE1, WDR83, CTDNEP1, DPH1, ARHGEF7, SCAF4, CBFB, LPAR2, PXN, TPM4, DCAF4,
CD2BP2, C19orf67, STN1, TRIM49C, KIF20A, ZC3H11A, GON4L, YAP1, CDK13, GPI, STX10, CDK4, KDSR, TIGD1, KIF20B, PRAM1, GOLGA8R, ZNF629, XPOT, ESRRA, MAPRE1, MAP3K11, NDUFS3, DPH2, ASH2L,
RFFL, GNB2, ELOVL1, UBIAD1, SRD5A3, KLF16, MEX3A, EED, PDCL, TMCO6, CDC42EP2, GCSH, ZNF511, ZFR, CDK2AP2, SYNCRIP, RNF31
